Organism: Homo sapiens
Source: ChEA3 tissue library, fibroblast
Content: genes co-expressed with the factor in samples of this tissue

Co-expressed genes (300):
RP13-483F6.2, MTCYBP2, RP11-182J1.11, RP11-241J12.1, TMEM89, ST13P4, RP11-177A2.5, CYCSP10, PIGFP2, ZNF239, TREML3P, VN1R82P, ZNF667, RP13-150K15.1, TRBV26OR9-2, NIT1, SLC9A6, RP11-757C15.4, RP11-529G21.3, WDR4, RP11-224O19.5, PPP1R12BP2, BGLAP, ZSCAN26, AC008834.2,
RP11-94P14.1, CTBP2P1, EEF1B2P3, TAPT1, COX7CP1, CDIN1, BOLA3P3, ERMP1, RNF19A, CERT1, SDHAP1, DDX50P1, SLK, CTD-2576D5.2, ARL13A, RABGAP1L, GPR183, DNM1P34, RP11-102M11.1, UBE2CP1, WDFY1, LRRC37BP1, RP11-56H16.1, RPL21P44, RPS12P31,
MBNL2, NPIPA5, BMPR1A, MAN1A2, RPL21P32, NAP1L4P1, TXNP6, AF224669.3, DUSP18, HAUS1P2, PHB1P19, ZNF326, ELMO2, ZNF83, SIGLEC16, AC092651.1, FTLP8, TGM3, TRAPPC13, NRSN2, RGS17P1, STXBP3, RP4-635E18.9, EID3, CLNS1A,
MCU, ASH2L, RNF217, LPCAT4, KCNJ5-AS1, VPS26C, MUSK, FBXL5, SLC16A5, SHC4, RP11-407P18.1, ATG14, MTARC2, CH17-39B16.1, AOX2P, NOS2P3, RPSAP6, UBL4A, SLC36A1, RP11-462B18.1, RP11-460E7.8, DSN1, POLR2J4, MAGEB10, SYCP1,
MT1XP1, SPMIP11, ANKRD36B, RP11-51F16.8, APOOP5, CLRN1, SNX6, RAD17P2, ATG4C, SLC7A11, PAX3, RP11-115A14.1, TMEM35B, RAB9B, SH2D1B, RPS20P22, MDS2, NDUFS1, SLC22A5, KCNMB3, ABHD3, RP11-46I8.1, SPATA33, SPIRE2, TZMP1,
RNPC3, C9orf153, TAB3, WASHC4, CTD-2510F5.6, DHX36, SLC18A2, SETX, DCBLD1, DIO2, DPEP2, APOF, PRSS12, USP47, EXOSC7, SETP7, COX4I1P2, EDEM2, HNRNPA1P20, SFXN5, NPFFR2, CDYL2, MRRF, ZNF136, DUSP2,
UGT1A10, TRAPPC2B, ARHGAP6, AC107081.1, ARFIP1, MMS22L, EXOSC10, SLC34A2, ERCC3, BET1L, ZNF431, ATP8B3, PYM1, XXBAC-B476C20.10, RP11-159D12.5, SPCS2P1, RPSAP67, PLA2G4E, MACROD2, C6orf163, AC244489.1, SEC63P1, ACAP1, ZNF773, BRCC3P1,
CTD-2568A17.1, AC006483.5, IFT122, P2RX7, SPTY2D1, ANXA13, RPS26P55, SPAG8, BTBD19, TMEM80, C2orf81, TEKT4, TASP1, NIBAN3, SAMM50, AKAP9, ZNF843, TAC4, CTB-134H23.3, RP11-124D2.7, SPN, SERPINA10, CEACAM22P, VPS13A, RANBP2,
SLFN12L, ANKLE1, ETFDH, IFT20, SPCS2P4, NPIPA8, MTCO1P25, HES2, PMS2P5, PCDHA9, FRMPD1, ISCA2, SGSM1, DNAAF1, DOCK8-AS1, ZNF518A, EVI5, RP11-209M4.1, WFDC8, ARMC9, INGX, RP11-574M7.1, IGSF6, RP11-715J22.1, DYDC1,
TAF1L, CHRNA6, CTD-2542C24.2, FBXW7, LRRC37A9P, AC007040.11, IKZF3, RP11-420H19.3, CTA-313A17.3, C6orf136, RP13-104F24.1, CIMIP5, ST18, SLC26A6, SCNN1G, AC009967.3, WDR97, LINC03042, FAM217B, RP11-609L3.1, HAMP, CEACAM1, TMEM150B, GMFG, ZNF142,
SPTBN5, GAGE1, MTERF1, MYL10, RP11-74M13.4, CLNK, LILRA2, RP11-12K11.1, MZB1, HMGXB4, SEPSECS, CASQ1, RP11-339B9.1, GCNT3, BCO2, SYTL2, CYP4F62P, GNRHR2, DEMA1, RP11-307A17.2, TMEM105, PBLD, PPP5D1P, DMGDH, ZIM3,
RP11-382D8.5, STMND1, OR13I1P, RP1-182O16.1, CDAN1, MUM1, HDDC3, IGHVII-30-43, TGM5, FAM153B, SDS, TMPRSS12, PEX2, PDE6A, FAM186A, GALNS, RP11-266I3.1, VSIG1, RSPH10B2, ARHGAP42P5, ODCP, MCF2L2, TXNRD3, FLACC1, FBXW10

Transcription factor: ZNF528 (zinc finger protein 528)
